Organism: Bos taurus
Source: Gene Ontology annotations
Aspect: biological process
Evidence codes: IBA biological aspect of ancestor; IEA electronic annotation

Genes annotated directly (2):
- CAMKK2 (calcium/calmodulin dependent protein kinase kinase 2): involved in, IEA
- FBXO7 (F-box protein 7): involved in, IBA

Further genes annotated to more specific terms (11):
CDC37, HTT, AMBRA1, DELE1, SLC25A5, SLC25A4, NOD2, MUL1, HDAC6, HK2, UBE2A

GO term: positive regulation of autophagy of mitochondrion
Any process that activates or increases the frequency, rate or extent of mitochondrion degradation by autophagy.
Identifier: GO:1903599
Synonyms: up regulation of mitophagy; up-regulation of mitophagy; upregulation of mitophagy
Parent terms: is a positive regulation of autophagy; is a regulation of autophagy of mitochondrion
Regulates: positively regulates autophagy of mitochondrion
Child terms with annotated genes: positive regulation of mitophagy (11)
